GO term: endoplasmic reticulum-Golgi intermediate compartment membrane
Species: Canis lupus familiaris
Database: Gene Ontology annotations
Description: The lipid bilayer surrounding any of the compartments of the endoplasmic reticulum (ER)-Golgi intermediate compartment system.
Identifier: GO:0033116
Synonyms: ER-Golgi intermediate compartment membrane
Parent terms: is a bounding membrane of organelle; part of endoplasmic reticulum-Golgi intermediate compartment
Aspect: cellular component
Evidence codes: IBA biological aspect of ancestor; IEA electronic annotation; ISS sequence or structural similarity

Genes annotated directly (4):
- CLN8 (CLN8 transmembrane ER and ERGIC protein): located in, ISS; IEA
- RAB2A (RAB2A, member RAS oncogene family): located in, ISS; IEA
- TM6SF2 (transmembrane 6 superfamily member 2): is active in, IBA | located in, IEA
- WHAMM (WASP homolog associated with actin, golgi membranes and microtubules): is active in, IBA | located in, IEA

Genes annotated directly: located in, IEA (23):
- A0A8I3P7X3
- A0A8I3RU45
- ASPSCR1 (ASPSCR1 tether for SLC2A4, UBX domain containing)
- ERGIC1 (endoplasmic reticulum-golgi intermediate compartment 1)
- ERGIC2 (ERGIC and golgi 2)
- ERGIC3 (ERGIC and golgi 3)
- LAMP5 (lysosomal associated membrane protein family member 5)
- LMAN1 (lectin, mannose binding 1)
- LMAN1L (lectin, mannose binding 1 like)
- MPPE1 (metallophosphoesterase 1)
- NAT8 (N-acetyltransferase 8 (putative))
- PLPP3 (phospholipid phosphatase 3)
- SPPL3 (signal peptide peptidase like 3)
- STX17 (syntaxin 17)
- STX5 (syntaxin 5)
- SURF4 (surfeit 4)
- TMED1 (transmembrane p24 trafficking protein 1)
- TMED2 (transmembrane p24 trafficking protein 2)
- TMED3 (transmembrane p24 trafficking protein 3)
- TMED5 (transmembrane p24 trafficking protein 5)
- TMED7 (transmembrane p24 trafficking protein 7)
- VMA12 (vacuolar ATPase assembly factor VMA12)
- VMA21 (vacuolar ATPase assembly factor VMA21)
